Organism: Homo sapiens
Source: DisGeNET, all sources
Class: Sign or Symptom

Score 0.1 to 0.3 (92):
- ABCA3 (ATP binding cassette subfamily A member 3)
- ACADM (acyl-CoA dehydrogenase medium chain)
- ACTA2 (actin alpha 2, smooth muscle)
- SLC25A4 (solute carrier family 25 member 4)
- CHRNA1 (cholinergic receptor nicotinic alpha 1 subunit)
- CHRNB1 (cholinergic receptor nicotinic beta 1 subunit)
- CHRND (cholinergic receptor nicotinic delta subunit)
- CHRNE (cholinergic receptor nicotinic epsilon subunit)
- COL13A1 (collagen type XIII alpha 1 chain)
- COX6B1 (cytochrome c oxidase subunit 6B1)
- COX8A (cytochrome c oxidase subunit 8A)
- COX10 (cytochrome c oxidase assembly factor heme A:farnesyltransferase COX10)
- CYB5A (cytochrome b5 type A)
- CYB5R3 (cytochrome b5 reductase 3)
- DNA2 (DNA replication helicase/nuclease 2)
- DSP (desmoplakin)
- ELN (elastin)
- EPOR (erythropoietin receptor)
- FBN1 (fibrillin 1)
- FOXE3 (forkhead box E3)
- GATA4 (GATA binding protein 4)
- GATA6 (GATA binding protein 6)
- GYG1 (glycogenin 1)
- JAK2 (Janus kinase 2)
- LAMB2 (laminin subunit beta 2)
- LOX (lysyl oxidase)
- LRP4 (LDL receptor related protein 4)
- SMAD3 (SMAD family member 3)
- MAT2A (methionine adenosyltransferase 2A)
- MT-TN (mitochondrially encoded tRNA asparagine)
- MT-TS1 (mitochondrially encoded tRNA serine 1 (UCN))
- MUSK (muscle associated receptor tyrosine kinase)
- MYH11 (myosin heavy chain 11)
- MYL3 (myosin light chain 3)
- MYLK (myosin light chain kinase)
- NEB (nebulin)
- NPM1 (nucleophosmin 1)
- NUMA1 (nuclear mitotic apparatus protein 1)
- PARN (poly(A)-specific ribonuclease)
- PLEC (plectin)
- PML (PML nuclear body scaffold)
- POLG (DNA polymerase gamma, catalytic subunit)
- PRKAR1A (protein kinase cAMP-dependent type I regulatory subunit alpha)
- PRKG1 (protein kinase cGMP-dependent 1)
- RAPSN (receptor associated protein of the synapse)
- RARA (retinoic acid receptor alpha)
- SCN4A (sodium voltage-gated channel alpha subunit 4)
- SCO1 (synthesis of cytochrome C oxidase 1)
- SFTPC (surfactant protein C)
- STAT3 (signal transducer and activator of transcription 3)
- STAT5B (signal transducer and activator of transcription 5B)
- TERC (telomerase RNA component)
- TERT (telomerase reverse transcriptase)
- NR2F2 (nuclear receptor subfamily 2 group F member 2)
- TGFB2 (transforming growth factor beta 2)
- TGFB3 (transforming growth factor beta 3)
- TGFBR1 (transforming growth factor beta receptor 1)
- TGFBR2 (transforming growth factor beta receptor 2)
- ZBTB16 (zinc finger and BTB domain containing 16)
- MFAP5 (microfibril associated protein 5)
- COLQ (collagen like tail subunit of asymmetric acetylcholinesterase)
- TMEM94 (transmembrane protein 94)
- SH2B3 (SH2B adaptor protein 3)
- FAM13A (family with sequence similarity 13 member A)
- POLG2 (DNA polymerase gamma 2, accessory subunit)
- FASTKD2 (FASTK mitochondrial RNA regulator 2)
- ATP11A (ATPase phospholipid transporting 11A)
- TOR1AIP1 (torsin 1A interacting protein 1)
- RRM2B (ribonucleotide reductase regulatory TP53 inducible subunit M2B)
- TACO1 (translational activator of cytochrome c oxidase I)
- RTEL1 (regulator of telomere elongation helicase 1)
- TET2 (tet methylcytosine dioxygenase 2)
- BCOR (BCL6 corepressor)
- TWNK (twinkle mtDNA helicase)
- TRMT5 (tRNA methyltransferase 5)
- NABP1 (nucleic acid binding protein 1)
- CRELD1 (CRELD disulfide isomerase 1)
- TBL1XR1 (TBL1X/Y related 1)
- STN1 (STN1 subunit of CST complex)
- FIP1L1 (factor interacting with PAPOLA and CPSF1)
- COA8 (cytochrome c oxidase assembly factor 8)
- COX14 (cytochrome c oxidase assembly factor COX14)
- DPP9 (dipeptidyl peptidase 9)
- COX20 (cytochrome c oxidase assembly factor COX20)
- AK9 (adenylate kinase 9)
- DOK7 (docking protein 7)
- IRF2BP2 (interferon regulatory factor 2 binding protein 2)
- AGRN (agrin)
- SFTPA1 (surfactant protein A1)
- MUC5B (mucin 5B, oligomeric mucus/gel-forming)
- SFTPA2 (surfactant protein A2)
- PET100 (PET100 cytochrome c oxidase chaperone)

Score below 0.1, mostly text-mined (10):
COPD, ALAS2, BAG1, MMP7, NOS2, PAH, RARB, SAFB, RTN3, SMUG1

Disease: Dyspnea on exertion
UMLS: C0231807
